# positive regulation of leukocyte mediated cytotoxicity

Organism: Macaca mulatta
Source: Gene Ontology annotations
Aspect: biological process
Evidence codes: IEA electronic annotation

Any process that activates or increases the frequency, rate or extent of leukocyte mediated cytotoxicity.

Genes annotated directly (1):
- IL12B (interleukin 12B): involved in, IEA

Further genes annotated to more specific terms (54):
LOC694466, KLRC2, PVR, STAP1, MR1, SLC22A13, H9H2Y6, MAMU-E, KLRK1, CRTAM, LOC694076, CD226, TYROBP, CD1A, IL12A, NECTIN2, LOC694372, F6S178, RASGRP1, LOC694600, CD1B, NCR3, CD160, LOC106998081, LOC106995452,
CYRIB, AZGP1, PIK3C3, SLAMF6, IL23A, LOC719702, LOC720132, IL21, KLRC1, FADD, A0A5F7Z919, LOC694135, A0A5F8A6E2, H9H333, MAMU-F, MAMU-DRA, CD1C, CADM1, MAMU-A3, STX7, LOC714190, LOC100426197, CD1D, SPI1, AP1G1,
CD1E, LOC694341, KLRD1, A0A5F8AGU7

Identifier: GO:0001912
Synonyms: positive regulation of immune cell mediated cytotoxicity; positive regulation of leucocyte mediated cytotoxicity; up regulation of leukocyte mediated cytotoxicity; up-regulation of leukocyte mediated cytotoxicity; upregulation of leukocyte mediated cytotoxicity
Parent terms: is a regulation of leukocyte mediated cytotoxicity; is a positive regulation of leukocyte mediated immunity; is a positive regulation of cell killing
Regulates: positively regulates leukocyte mediated cytotoxicity
Child terms with annotated genes: positive regulation of antibody-dependent cellular cytotoxicity (1); positive regulation of T cell mediated cytotoxicity (37); positive regulation of natural killer cell mediated cytotoxicity (22); positive regulation of microglial cell mediated cytotoxicity (3)
